GO term: negative regulation of early endosome to late endosome transport
Species: Homo sapiens
Database: Gene Ontology annotations
Description: Any process that stops, prevents or reduces the frequency, rate or extent of early endosome to late endosome transport.
Identifier: GO:2000642
Parent terms: is a negative regulation of intracellular transport; is a regulation of early endosome to late endosome transport
Regulates: negatively regulates early endosome to late endosome transport
Aspect: biological process
Evidence codes: IDA direct assay; IEA electronic annotation

Genes annotated directly (2):
- SNX12 (sorting nexin 12): involved in, IDA PMID:22719997; IEA
- SNX3 (sorting nexin 3): involved in, IDA PMID:18767904; IEA
